Organism: Homo sapiens
Source: TransmiR v3, ChIP-seq

Level 1: binding at a predicted promoter (9):
hsa-mir-3648-1, hsa-mir-652, hsa-mir-12136, hsa-mir-6846, hsa-mir-6724-1, hsa-mir-4773-2, hsa-mir-10401, hsa-mir-3978, hsa-mir-6724-3

Transcription factor: PTTG1 (PTTG1 regulator of sister chromatid separation, securin)
